EB1
Homo sapiens, Harmonizome dataset CCLE Cell Line Gene Expression Profiles

Set type: cell line
Association: gene-cell line associations by differential expression of gene across cell lines
Measurement: gene expression by microarray

High expression (612):
FHL5 SLC39A9 TRAV21 ZRSR2 RELB IFNB1 DRAM2 STS H2AC15 TTLL11 WARS1 ZC3H8 RASGRP3 CBLN3 TRAV39 TSGA10 TSLIG1 OSTM1-AS1 SNHG8 LINC00515 PNKD ALKBH8 SP110 ANKRD30BL ADPRM
BAX ASPHD2 TRAPPC2 TFEB NFKBIE MAMDC4 RBM26-AS1 RAD9B DUSP2 CD83 SNHG12 FAM181A-AS1 FGD2 OR8B2 NEK8 SNHG1 CLEC2D NTSR2 APLF AGTR2 IFNA2 MYLK-AS1 PATL2 LOC100507468 FRY-AS1
RWDD2B POGLUT1 PPBPP2 PLG PARP11 CHAC1 PNPLA4 TXNL4B SNHG15 HCP5 RANGRF TNFSF8 IGLV4-60 LOC100506476 LOC340017 SAMD10 GFOD1 CD79A FCGR2B PLEK R3HCC1L NIN TAP2 LOC374443 DNAI3
UVRAG STK33 CYP2R1 TLR7 NFKB1 SESN2 ODAD4 IL21R PUDP TRIM69 MIR155HG SNX11 PCGEM1 DDX4 UBE2L6 ABCB9 DESI2 LOC389906 PIP4K2A EBI3 C2orf76 HLA-DOB SHFL ASMT TNFRSF13B
INSL5 CCDC88A IGHV1-69 SHOC2 AICDA LYSMD2 ISG20 MAP4K2 SPIC C11orf65 DNAH1 OR1G1 IFI44L SIT1 SRA1 TRIM26 GABRQ SLC9B1 IGFLR1 IZUMO2 FBXO16 SARNP CCDC191 TUBA8 LOC283887
CCL25 IL4I1 ZCWPW1 PUS10 LOC100289495 ZNF473CR LINC00158 DOK3 SCARNA2 TERF2 DHX58 PRR14 FREY1 AKAP17A IGLV6-57 MED26 TNFRSF13C TIMM44 FGR SLAMF1 WBP2NL HAPSTR1 FAM241A FLVCR1-DT GABARAPL2
SLC25A12 OR12D3 CCL22 MBD4 SPACA9 ANGPTL6 CCDC159 LOC644794 AP3B1 ALOX5AP CMTR1 MAP4K1 NFKB2 GNG2 SWAP70 GJD4 NUB1 CD72 FCRL3 HMCES STAP1 TEX12 HLA-DRB1 PPM1N DKFZp451B082
GEMIN8 CCL4 NT5C1A XAF1 LINC00486 SLC43A1 OR7D2 CD70 VNN2 TXLNB LIMD2 TTC21A NOX3 CEP135 IGHD NUP88 LAP3 BLK PM20D1 CEP85L PROSER1 SEMA4A PLRG1 AFTPH STAT4
POC5 GEN1 TRANK1 TAS2R13 ICAM2 H2BC13 TTC9C EPB41L4A-AS1 PTPN22 SAMD13 LOC100507006 SIRT5 KIF26B METTL6 RPL32P3 TECTB EPSTI1 TMEM266 LOC100507250 CHMP4A FCRL5 CD86 OR2J2 PCK2 ABCA6
NKAPP1 CD80 MUCL3 ASMTL H4C7 MCOLN2 MED18 PRELID3A HCRT IZUMO4 RASGEF1B CD19 ZNF572 RPL37A CPNE5 ZFAND4 C21orf91 NXPE4 PLAC8L1 PILRA ALPK1 RFX5 RSPH6A SOS1 TNFRSF10A-DT
MRPS18A LOC51145 P2RY8 GNAL NUDT9P1 BANK1 UBE2E1 DAPP1 LINC02909 SLC25A6 CARS1 SLC23A1 P2RX7 FIP1L1 IGSF6 U2AF1L4 STRBP CCDC90B GNG8 ANAPC16 GRAP ZBTB32 SNX22 CEP19 HSCB
ZBTB17 SLC30A4 JARID2-AS1 GARS1 PEX5 SP140 RUBCN INTS12 WDTC1 C2orf81 SLC2A5 FLT3LG ACTMAP KDM5C CARINH LAPTM5 TEX55 CCT6B PHF11 NEIL1 CD37 FLJ16779 PEBP4 CDKL3 CD79B
LOC100507634 SLX4 MRNIP TSTD2 NCOA1 MPEG1 OR2L1P TAF4B POLN TNFRSF9 SERPINA12 CR2 RIOK1 YARS1 PKD2L1 TESK2 LOC100506379 RAB3GAP2 THAP3 KCNMB4 C20orf144 IL12B ACAP1 NFATC1 EGR2
CLUHP3 HLA-DOA POLD4 CD40 SLC6A16 ANGPTL7 IL10 POPDC2 ACSBG2 CD53 SNHG3 ZMYM5 RASSF6 FCRLA CATSPERD SEPTIN6 HLA-DQB2 EPS15 CPLX3 ATAD2B CCDC141 CD27 ABI1 REL KDM6A
ZNF581 UHRF2 FCMR ATP23 NICN1 GRHPR APBA3 EIF1 C18ORF21 FCRL4 PRDM14 HLA-E H4C1 VAMP2 HLA-DQA1 MRPS31 RABGAP1L SMAD5-AS1 TIFA PCGF1 CCDC69 CXorf65 N4BP1 PRPSAP2 NRL
KCTD13 VNN3P GPR50 RAB9BP1 FCRLB SCNN1D TAGAP ARL11 TBPL1 TRAV30 FBXO42 CRIP3 PTAFR ZNF267 ZNF79 DNAJC5B CRTAM IL40 ISG15 FCER2 H4C2 GLRA1 IRAG2 TLR9 HLA-G
KCNJ1 TENT2 ZNF37A DGUOK H2BC14 COX7A2L LINC00174 MX1 AADACL2 PMAIP1 PROKR2 AP1AR ZNF213 SOCS1 SLC34A1 CATSPERE ATP6AP1L BTLA TMEM131 NFKBIB HLA-DQB1 SIGLEC10 TMEM272 LHFPL1 NAPSB
C10orf95 LILRB1 TRAIP ITGAD PIK3AP1 ATP8A1 CCDC163 CSNK2A2 TOR3A UNC119 LARP7 PRDM15 RCL1 HCG26 SMDT1 NSRP1 BBS4 P2RX5 CCDC28B METTL21C SPIB ARPC5L CXCR5 POU2F2 EXOSC8
MEIG1 MIOS NT5C3A CD48 SLAMF6 SMG7 USH2A IRF8 PSMB8 GCSAM PRDM2 PLCL2 LOC100131655 RXFP2 COL18A1-AS1 SHLD1 REPS1 IFI30 TMEM140 SUSD3 KCNN3 MDS2 ZC3H7A LOC100505622 ZNF296
UIMC1 LIPJ CCR7 MATN4 MAP2K6 STK4 CYBB BCL6 CD38 HLA-C RUNX3 LOC339568 SMIM20 EIF2AK2 USP6NL RNF144B BCL2A1 ZNF793 CLEC4M LTA TRAV36DV7 CD74 PJVK H3C11 ARHGEF15
MS4A1 MS4A12 ATP1A1-AS1 THAP9 OXLD1 HTR3A ALG9 CHRNB1 BACH2 NOP58 ZBP1 ERP29 ALOX5 TRAF1 GNGT2 FNBP1 WDR97 CXorf38 FOXP1 TAS2R9 ANKRD13C-DT STAG3 ZCCHC8 FAM13B TCL1B
TAF1D EIF2S3 RAPGEF1 ENTPD1 MOB3A PKHD1L1 ERCC6L2-AS1 IGHM CWC27 PSMB9 SLC22A13 LYPD4 SMAD1 TEX9 NOPCHAP1 RUBCNL SPI1 LOC100289098 MARS1 ABI3 LY86-AS1 PRKAR2B MON1A NSMCE3 CETN1
LOC100507599 SYTL1 SPATA19 C6orf163 H2BC3 FOXR1 LOC100506274 LINC00310 ANKRD26 STX17 C9orf85 TSBP1 STMN4 UCP2 EIF2D TIMM9 C3orf22 IFI35 CYTH1 FAM76A IRF1 H1-6 CLEC4A ELL3 FCRL1
FCRL2 IRF7 SETX SPATS1 CTAGE11P TRDC CNMD LOC100507616 HLA-DMB ITIH4 ZNF821 TRIM39 LINC00471 TBCEL DCAF5 ZC3H4 ARIH2OS LOC731424 RAB8B SP100 CEPT1 DUSP22 SMAP2 OAS2 CHRNA6
PABIR1 BCL7A DNAJB2 PTPRCAP ZNF763 CAB39 RHOH POU2AF1 GPSM3 MILR1 RNF113A CFAP47

Low expression (229):
PDIA5, PCDHA5, LOC100507419, FBXL16, FAN1, ACVR1, MIMS2, CDC42EP4, ACTL7B, ATP13A2, UNG, ARL1, CDK2AP1, KCNT1, MYL6, ZNF223, ECRG4, TPD52L3, ZMIZ1, ACSS2, POMC, WDFY3-AS2, TPPP3, SPTBN1, RAB11FIP5,
HSPA8, CD2, DLG5, ZDHHC14, INPP5F, TSPAN13, IPO7, ANKRD9, PRXL2C, HOXA11-AS, TOM1L1, NDFIP1, JADE3, TCEAL4, FAM219A, RAB32, TJP1, STXBP1, TRDMT1, ANO10, SHB, API5, HACD3, KIRREL1, CYSTM1,
WT1-AS, RARS1, LACTB, MBOAT7, MMD2, CDC42BPA, PON2, HEBP2, FMNL2, RTN4, MARVELD1, ITPRID2, NMRAL1, METRN, LACTB2, CD63, CWH43, ZNRF3, RDX, RUSC1, BTBD3, RTEL1-TNFRSF6B, AGAP3, CD300LF, LRRC59,
OAF, ISM2, KIAA1671, HSP90AA1, UXS1, STEAP4, NANP, ZNF282, USP29, ANKRD40CL, PLOD3, HAGH, ZNF32, ZNF358, NPHS1, ANKRD50, ITM2C, SLC39A10, NDFIP2, JKAMP, SLC25A29, SNX24, G3BP1, FUBP3, TNMD,
TXNRD1, HEATR6, DUSP3, SDCBP, SLC11A2, ANKMY2, PCBD1, PLCZ1, ATN1, IRS2, LGR4, SEPTIN11, ADIPOR1, KIFC3, TUBB4B, HEXB, GIPC1, ATRN, RNF150, SYNJ2BP, SELENOW, SFXN3, TIGD5, MPP3, CALU,
CDK20, ATP11A, PPA2, ZNF354C, CAPN8, MINDY2, TMEM106B, RFK, TUBA1C, TMEM185B, SLC25A24, ANLN, C2CD4B, SMAGP, LOC100507507, VCP, ITGAV, GNPDA1, NMT2, FADS1, CEP170B, GPHN, ZIC4, PRKAG2, ARHGEF10,
DMRT2, USP27X, ODAPH, SLC46A1, DNAJB1, REXO2, TRIM45, YES1, RBM7, B4GALNT3, HSPA1B, ONECUT1, LZTFL1, TRIP13, CDR2L, ICE1, MRPL41, HGS, ARRDC4, MYH4, PECR, FUCA2, RHEB, CERS6, PLPPR2,
TRAK2, ABHD2, PTMS, MDH1, RXRA, ERFE, VIM, COLGALT1, ANXA4, IGSF22, PEPD, VTN, RAI14, LOC728084, TVP23C, WDFY3, ATOH8, RPN1, MBOAT1, RNF207, MYO6, ZNF462, CDH13, PCCA, EPS8,
CORO1B, PHLDA2, BAG3, DUSP9, PINK1, ESYT1, LOC730102, CPNE3, SPR, POFUT4, ACTN1, SERPINH1, HEBP1, MACF1, PLCB3, TTC7B, PRMT2, AGAP1, CPA4, YWHAH, PIMREG, EPHB4, ZNF618, GOLGA7B, TIMP2,
SCRIB, PTPDC1, HSDL1, MIRLET7BHG
